Organism: Saccharomyces cerevisiae S288C
Source: Gene Ontology annotations
Aspect: molecular function
Evidence codes: IBA biological aspect of ancestor; IDA direct assay; IEA electronic annotation; IGI genetic interaction; RCA reviewed computational analysis

Genes annotated directly (2):
- TRP2: enables, IDA PMID:3881257; IGI with TRP3 PMID:6323449; IEA
- TRP3: contributes to, IGI with TRP2 PMID:3881257; IBA | enables, IEA

Complexes and other annotated entities (1):
- Anthranilate synthase complex: enables, IDA PMID:3881257; RCA (part of chorismate metabolic process; occurs in cytosol; has input chorismate(2-); has input L-glutamine zwitterion; has output pyruvate); RCA (part of aromatic amino acid biosynthetic process; occurs in cytosol; has input chorismate(2-); has input L-glutamine zwitterion; has output pyruvate); RCA (part of L-tryptophan biosynthetic process; occurs in cytosol; has input chorismate(2-); has input L-glutamine zwitterion; has output pyruvate)

GO term: anthranilate synthase activity
Catalysis of the reaction: chorismate + L-glutamine = anthranilate + pyruvate + L-glutamate.
Identifier: GO:0004049
Parent terms: is a oxo-acid-lyase activity
